GO term: tRNA processing
Species: Xenopus laevis
Database: Gene Ontology annotations
Description: The process in which a pre-tRNA molecule is converted to a mature tRNA, ready for addition of an aminoacyl group.
Identifier: GO:0008033
Synonyms: tRNA maturation
Parent terms: is a RNA processing; is a tRNA metabolic process
Child terms with annotated genes: tRNA splicing, via endonucleolytic cleavage and ligation (8); tRNA modification (53); tRNA 3'-end processing (2); mitochondrial tRNA processing (2); tRNA 5'-end processing (8)
Aspect: biological process
Evidence codes: IEA electronic annotation

Genes annotated directly: acts upstream of or within, IEA (23):
- pop7.S (POP7 homolog, ribonuclease P/MRP subunit S homeolog)
- thg1l.L (tRNA-histidine guanylyltransferase 1-like L homeolog)
- rpp30.L (ribonuclease P/MRP 30kDa subunit L homeolog)
- prorp.L (protein only RNase P catalytic subunit L homeolog)
- pop7.L (POP7 homolog, ribonuclease P/MRP subunit L homeolog)
- rpp14.S (ribonuclease P/MRP 14kDa subunit S homeolog)
- trit1.L (tRNA isopentenyltransferase 1 L homeolog)
- pop4.L (POP4 homolog, ribonuclease P/MRP subunit L homeolog)
- dus4l.L (dihydrouridine synthase 4-like L homeolog)
- zbtb8os.L (zinc finger and BTB domain containing 8 opposite strand L homeolog)
- trmt1.L (tRNA methyltransferase 1 L homeolog)
- trmt1.S (tRNA methyltransferase 1 S homeolog)
- dus1l.S (dihydrouridine synthase 1-like S homeolog)
- ctu1.L (cytosolic thiouridylase subunit 1 L homeolog)
- tyw1.S (tRNA-yW synthesizing protein 1 homolog S homeolog)
- dus2.L (dihydrouridine synthase 2 L homeolog)
- dus3l.L (dihydrouridine synthase 3-like L homeolog)
- trmt10c.L (tRNA methyltransferase 10C, mitochondrial RNase P subunit L homeolog)
- dus1l.L (dihydrouridine synthase 1-like L homeolog)
- pop5.L (POP5 homolog, ribonuclease P/MRP subunit L homeolog)
- trmt1l.S (tRNA methyltransferase 1 like S homeolog)
- trmt10c.S (tRNA methyltransferase 10C, mitochondrial RNase P subunit S homeolog)
- trmt13.L (tRNA methyltransferase 13 homolog (S. cerevisiae) L homeolog)

Further genes annotated to more specific terms (57):
- pus10.S (pseudouridine synthase 10 S homeolog)
- mettl6.S (methyltransferase 6, tRNA N3-cytidine S homeolog)
- pop1.L (POP1 homolog, ribonuclease P/MRP subunit L homeolog)
- qtrt2.L (queuine tRNA-ribosyltransferase accessory subunit 2 L homeolog)
- rtcb.S (RNA 2',3'-cyclic phosphate and 5'-OH ligase S homeolog)
- alkbh8.S (alkB homolog 8, tRNA methyltransferase S homeolog)
- cdkal1.S (CDK5 regulatory subunit associated protein 1-like 1 S homeolog)
- osgepl1.L (O-sialoglycoprotein endopeptidase-like 1 L homeolog)
- mtfmt.L (mitochondrial methionyl-tRNA formyltransferase L homeolog)
- thumpd1.S (THUMP domain containing 1 S homeolog)
- pus1.S (pseudouridylate synthase 1 S homeolog)
- trmt9b.L (tRNA methyltransferase 9B (putative) L homeolog)
- rtraf.L (RNA transcription, translation and transport factor L homeolog)
- tsen2.L (tRNA splicing endonuclease subunit 2 L homeolog)
- alkbh1.L (alkB homolog 1, histone H2A dioxygenase L homeolog)
- kti12.L (KTI12 chromatin associated homolog L homeolog)
- clp1.L (cleavage factor polyribonucleotide kinase subunit 1 L homeolog)
- elp6.L (elongator acetyltransferase complex subunit 6 L homeolog)
- trnt1.L (tRNA nucleotidyl transferase, CCA-adding, 1 L homeolog)
- qtrt1.S (queuine tRNA-ribosyltransferase 1 S homeolog)
- tyw2.L (tRNA wybutosine-synthesizing protein 2 L homeolog)
- pusl1.L (pseudouridine synthase like 1 L homeolog)
- trmt61b.L (tRNA methyltransferase 61B L homeolog)
- elp3.L (elongator acetyltransferase complex subunit 3 L homeolog)
- rtcb.L (RNA 2',3'-cyclic phosphate and 5'-OH ligase L homeolog)
- nat10.L (N-acetyltransferase 10 (GCN5-related) L homeolog)
- osgep.L (O-sialoglycoprotein endopeptidase L homeolog)
- rpp38.S (ribonuclease P/MRP 38kDa subunit S homeolog)
- trmt61a.L (tRNA methyltransferase 61A L homeolog)
- mettl6.L (methyltransferase 6, tRNA N3-cytidine L homeolog)
- urm1.S (ubiquitin related modifier 1 S homeolog)
- tsen15.S (tRNA splicing endonuclease subunit 15 S homeolog)
- cdk5rap1.L (CDK5 regulatory subunit associated protein 1 L homeolog)
- trmt6.L (tRNA methyltransferase 6 L homeolog)
- trmt9b.S (tRNA methyltransferase 9B (putative) S homeolog)
- mettl1.L (methyltransferase 1, tRNA methylguanosine L homeolog)
- adat2.L (adenosine deaminase, tRNA-specific 2 L homeolog)
- elp4.S (elongator acetyltransferase complex subunit 4 S homeolog)
- trnt1.S (tRNA nucleotidyl transferase, CCA-adding, 1 S homeolog)
- trmt5.L (tRNA methyltransferase 5 L homeolog)
- mocs3.L (molybdenum cofactor synthesis 3 L homeolog)
- dtwd1.L (DTW domain containing 1 L homeolog)
- nsun2.S (NOP2/Sun RNA methyltransferase 2 S homeolog)
- thumpd1.L (THUMP domain containing 1 L homeolog)
- rpp40.L (ribonuclease P/MRP 40kDa subunit L homeolog)
- elp2.S (elongator acetyltransferase complex subunit 2 S homeolog)
- kiaa1456l.L (kiaa1456 like L homeolog)
- dtwd2.L (DTW domain containing 2 L homeolog)
- elp1.S (elongator acetyltransferase complex subunit 1S homeolog)
- tsen34.L (tRNA splicing endonuclease subunit 34 L homeolog)
- sepsecs.L (Sep (O-phosphoserine) tRNA:Sec (selenocysteine) tRNA synthase L homeolog)
- qtman.S (queuosine-tRNA mannosyltransferase S homeolog)
- trmt6.S (tRNA methyltransferase 6 S homeolog)
- ddx1.L (DEAD/H-box helicase 1 L homeolog)
- gtpbp3.S (GTP binding protein 3, mitochondrial S homeolog)
- wdr4.S (WD repeat domain 4 S homeolog)
- ctu2.L (cytosolic thiouridylase subunit 2 L homeolog)
